THAP10 (THAP domain containing 10)
Homo sapiens, ChEA3 tissue library, skin

Content: genes co-expressed with the factor in samples of this tissue

Co-expressed genes (300):
RP11-959I15.1, TRPC5, RP11-640N20.9, NDFIP1, RP11-564C24.1, PREB, POLDIP3, SUV39H2, ARL6IP6, SMIM13, RP3-468K18.7, TSPAN13, VBP1, DCK, RAD23B, ZBTB18, LRRCC1, RPIA, RAB14, MCMBP, NPTN, CCS, FAM199X, CCDC152, COIL,
PHYHIPL, DENR, RAB28, PI4K2B, RAB6A, TUSC1, RALA, SEC16B, NAP1L2, RP4-738P11.4, YTHDF2, PRIMPOL, CNOT6, FIGNL1, CLINT1, NHLH2, HNRNPA0, SRSF2, TMED2, RP11-569G9.7, RHNO1, XK, PRKAA1, SEL1L2, PPIC,
CLDN8, ATF1, CH507-9B2.9, TRA2A, PPP4R3A, RAB1A, CLDND1, RMI1, MAT2B, ERI2, RP11-35D5.4, ZBTB6, SPIN4, UBP1, NPY1R, BCAP29, CCDC149, TFDP1, COQ2, PAQR3, GCH1, CTA-313A17.2, SRPK1, SMNDC1, MEAF6,
USP6, TMPRSS11GP, CENPQ, BUB3, YTHDC1, ARHGEF35, OTUD1, SGPP1, MMD, TIMM9, STK24, RWDD4, DEK, NUDT4, UBE2E2, CLDN16, SIAH1, C11orf71, CD9, RP3-445O10.1, CMIP, POLR2M, PSMD5, C2orf69, YTHDF1,
HNRNPA3, H3-3A, ID4, TMTC4, BTC, RCCD1, CDX4, ACADL, CPS1, UNC5CL, SMG6, ZRANB2, LSM14A, PCDHB4, OARD1, GIPC2, ADSS2, ANKRD46, CDC37L1, ABCB10, CNTD1, GATM, UBE2N, PANK1, AP1AR,
CLCN4, TIFA, IER3IP1, PLEKHF2, MRAP2, CCL15-CCL14, EIF1AX, GLE1, CUL4A, TRIM36, PPP1R2, ZFAND6, HIPK1, SPAG16, RERGL, HESX1, KLRF2, RIOX2, HNRNPK, RP11-312J18.5, MRFAP1L1, SCCPDH, ACTR3, RAD51AP1, MTMR6,
RNF11, LIN9, PUS7, OR7E28P, LDLRAD3, GALNT1, PREPL, REEP1, CMPK1, PRRC1, PPP3CB, KLF5, CTD-2290C23.1, RNF149, VPS26A, CTD-2287O16.1, NEMP1, HNRNPH3, SLC22A5, C10orf88, CARNMT1, RPL36AP43, GOLPH3, TMX3, CMAS,
PTMA, LRRC1, MRAS, TNFRSF13C, NDUFA5, PCMTD1, CATSPERT, ZNF273, AC109829.1, OBI1, HNRNPR, C1QTNF12, PPP6C, FDX1, PCDHB10, ANKRD62P1, MTMR11, C4orf46, RTN1, TRIT1, EEF1AKMT2, VPS36, MAP4K5, TARDBP, PDCD4,
RPRD1B, MRFAP1, RP11-203I16.7, PPP1R14C, LBR, IKZF5, RB1, KIF21A, HMGB1, MOB1B, MKRN1, MYLK4, KLRA1P, C1orf210, HOXD8, ZC2HC1A, TTC32, PCGF6, SMIM15, OSBPL11, CD1A, SRGAP2C, CA13, C5orf47, SRRM1,
AL928654.7, CENPA, SUMO2, GRSF1, GLCCI1, MTATP6P26, NAB1, MIS18A, CTD-2104P17.1, FOXQ1, CD1E, MAGT1, STT3B, LENG9, DTNA, CTB-33G10.1, CDC50B, C9orf40, GJA1, KRT10-AS1, CEP55, TMEM100, HNRNPA1P33, TOB2, ATP1B1,
TAF4, TFAP2C, GABARAPL2, DNAJC25-GNG10, SPIN1, ACBD3, NSMCE3, PPM1B, PPP2R5E, RPS4XP22, TRMT10A, NMU, SLC10A5, CHPT1, LYSMD1, BRMS1L, CCNA2, SASS6, LRIT2, CCDC117, MFSD11, MTND5P26, TMEM9B, UBE2D1, FUBP3,
SLC22A3, RAC1, TFCP2, GRPEL2, RFC3, AP3S1, PCDHB14, RPS17P5, ZBTB34, MCUB, PRMT6, GHITM, ZNF550, HNRNPH1, MYRFL, AC002310.17, CTB-1144G6.5, WIF1, C5orf15, CDC7, FZD6, MTHFD2L, CANX, EGLN1, TMX1
